Organism: Homo sapiens
Source: Rat Genome Database disease ontology annotations
Evidence codes: IAGP association of genotype and phenotype

Genes annotated directly (2):
- HLA-B (major histocompatibility complex, class I, B): IAGP PMID:18824733
- HLA-DRB1 (major histocompatibility complex, class II, DR beta 1): susceptibility, IAGP PMID:18824733

Further genes annotated to more specific terms (1):
- COL1A1 (collagen type I alpha 1 chain)

Disease: Trichiasis
A disease of the eye in which the eyelashes abnormally turn inwards toward the eyeball producing constant irritation caused by motion of the lids.
Identifier: DOID:9007647
Synonyms: Trichiases
Parent terms: is a eyelid disease
Child terms with annotated genes: Trachomatous Trichiasis (1)
